Organism: Rattus norvegicus
Source: Gene Ontology annotations
Aspect: molecular function
Evidence codes: EXP inferred from experiment; IBA biological aspect of ancestor; IDA direct assay; IEA electronic annotation; ISO sequence orthology

Genes annotated directly (3):
- Elovl2: enables, EXP PMID:22216341; EXP PMID:23873268; IEA; IBA; 1 more
- Elovl5: enables, IDA PMID:12005057; EXP PMID:22216341; EXP PMID:23873268; IEA; 2 more
- Elovl6: enables, IDA PMID:12005057; EXP PMID:20228221; IEA; IBA; 1 more

Genes annotated directly: enables, IEA; IBA; ISO (4):
Elovl7 Elovl1 Elovl3 Elovl4

GO term: fatty acid elongase activity
Catalysis of the reaction: a very-long-chain acyl-CoA + H+ + malonyl-CoA = a very-long-chain 3-oxoacyl-CoA + CO2 + CoA. This reaction is the first (condensation) step of the four-step fatty acid elongation cycle in the endoplasmic reticulum that extends fatty acids of C-16 or longer with an additional 2-C unit.
Identifier: GO:0009922
Synonyms: elongation of very long chain fatty acids activity; ELOVL; very-long-chain 3-ketoacyl-CoA synthase; very-long-chain 3-oxoacyl-CoA synthase; very-long-chain beta-ketoacyl-CoA synthase
Parent terms: is a acyltransferase activity, transferring groups other than amino-acyl groups
